SIRT2 (Homo sapiens): relations recorded in curated interaction databases

SIRT2 interacts with ACLY (BioGRID) [PMID 23932781]; ACTA2 (BioGRID) [PMID 35066290]; ACTR2 (BioGRID) [PMID 34079125]; AGO2 (BioGRID) [PMID 33174006]; AGPS (BioGRID) [PMID 34079125]; AHI1 (IntAct/BioGRID) [PMID 26638075]; AHSA1 (BioGRID) [PMID 35066290]; AKT1 (BioGRID) [PMID 34965427]; ANAPC2 (BioGRID) [PMID 34079125]; ANK3 (BioGRID) [PMID 34079125]; ARHGDIA (BioGRID) [PMID 26719334]; ART1 (BioGRID) [PMID 33961781]; ATR (BioGRID) [PMID 26854234]; ATRIP (BioGRID) [PMID 26854234]; BAG3 (BioGRID) [PMID 35066290]; BMP2K (IntAct) [PMID 35452674]; BORCS6 (BioGRID) [PMID 34079125]; BTRC (BioGRID) [PMID 25900982]; BUB1B (IntAct) [PMID 24825348]; C11orf52 (BioGRID) [PMID 34079125]; CBL (BioGRID) [PMID 25285640]; CBLB (BioGRID) [PMID 25285640]; CDC14B (IntAct/HPRD) [PMID 12697818]; CDC20 (IntAct/BioGRID) [PMID 22014574]; CDC27 (IntAct) [PMID 22014574].
SIRT2 interacts with CDK2 (BioGRID) [PMID 26303530]; CEP89 (IntAct/BioGRID) [PMID 26638075]; CLIP1 (BioGRID) [PMID 34079125]; CST5 (BioGRID) [PMID 33961781]; CTNNA1 (BioGRID) [PMID 34079125]; CUL4A (BioGRID) [PMID 32235678]; DCTN2 (BioGRID) [PMID 34079125]; DEGS1 (IntAct/BioGRID) [PMID 26186194, 28514442, 33961781]; DERL1 (BioGRID) [PMID 34079125]; DMD (IntAct/BioGRID) [PMID 28514442, 33961781]; DNAJB6 (BioGRID) [PMID 20159555]; DNAJB8 (BioGRID) [PMID 20159555]; DYNC1I2 (BioGRID) [PMID 34079125]; EBAG9 (BioGRID) [PMID 34079125]; ELL (BioGRID) [PMID 17353931]; ENTR1 (BioGRID) [PMID 29395067]; EP300 (BioGRID) [PMID 18722353, 18995842, 23934153]; EZR (IntAct/BioGRID) [PMID 29568061]; FADS1 (IntAct/BioGRID) [PMID 26186194, 28514442, 33961781]; FBF1 (IntAct/BioGRID) [PMID 26638075]; FBXL4 (BioGRID) [PMID 32877691]; FOXO1 (BioGRID) [PMID 15220471, 20543840, 24419059]; FZR1 (IntAct/BioGRID) [PMID 22014574]; G6PD (IntAct) [PMID 24769394]; GART (IntAct/BioGRID) [PMID 24981860].
SIRT2 interacts with GCKR (BioGRID) [PMID 26620281]; GFAP (BioGRID) [PMID 34079125]; GPAM (IntAct/BioGRID) [PMID 26186194, 28514442, 33961781]; GSTT1 (IntAct/BioGRID) [PMID 28514442, 33961781]; GSTT2B (IntAct/BioGRID) [PMID 28514442, 33961781]; GYS1 (IntAct/BioGRID) [PMID 17353931]; H2AC4 (BioGRID) [PMID 35066290]; H2AC8 (BioGRID) [PMID 35066290]; H3C1 (BioGRID) [PMID 19270680, 19801601]; H3C10 (BioGRID) [PMID 19270680, 19801601]; H3C11 (BioGRID) [PMID 19270680, 19801601]; H3C12 (BioGRID) [PMID 19270680, 19801601]; H3C2 (BioGRID) [PMID 19270680, 19801601]; H3C3 (BioGRID) [PMID 19270680, 19801601]; H3C4 (BioGRID) [PMID 19270680, 19801601]; H3C6 (BioGRID) [PMID 19270680, 19801601]; H3C7 (BioGRID) [PMID 19270680, 19801601]; H3C8 (BioGRID) [PMID 19270680, 19801601]; H4C1 (IntAct) [PMID 21081649]; H4C11 (IntAct) [PMID 21081649]; H4C12 (IntAct) [PMID 21081649]; H4C13 (IntAct) [PMID 21081649]; H4C14 (IntAct) [PMID 21081649]; H4C15 (IntAct) [PMID 21081649]; H4C16 (IntAct) [PMID 21081649].
SIRT2 interacts with H4C2 (IntAct) [PMID 21081649]; H4C3 (IntAct) [PMID 21081649]; H4C4 (IntAct) [PMID 21081649]; H4C5 (IntAct) [PMID 21081649]; H4C6 (IntAct) [PMID 21081649]; H4C8 (IntAct) [PMID 21081649]; H4C9 (IntAct) [PMID 21081649]; HDAC6 (IntAct/BioGRID/HPRD) [PMID 12620231, 17516032]; HIF1A (BioGRID) [PMID 24681946]; HNF4A (BIND) [PMID 14988562]; HNRNPL (BioGRID) [PMID 28611215]; HORMAD2 (BioGRID) [PMID 33961781]; HOXA10 (HPRD) [PMID 15213244]; HSD17B11 (BioGRID) [PMID 34079125]; HSPA8 (BioGRID) [PMID 35066290]; HSPD1 (BioGRID) [PMID 35066290]; IMMP2L (IntAct/BioGRID) [PMID 31617661]; ING1 (BioGRID) [PMID 14522900]; KAT2A (IntAct/HPRD) [PMID 12887892]; KAT2B (IntAct/BioGRID/HPRD) [PMID 12887892, 30482390]; KIAA0930 (IntAct/BioGRID) [PMID 28514442, 33961781]; KRT19 (BioGRID) [PMID 34079125]; KRT2 (BioGRID) [PMID 35066290]; KRT78 (IntAct/BioGRID) [PMID 17353931]; KRT8 (BioGRID) [PMID 34079125].
SIRT2 interacts with LAMTOR1 (BioGRID) [PMID 34079125]; MANSC1 (IntAct/BioGRID) [PMID 28514442, 33961781]; MAP2K1 (BioGRID) [PMID 34965427]; MAPT (IntAct) [PMID 26402096]; MARCKS (BioGRID) [PMID 34079125]; MCL1 (BioGRID) [PMID 34758305]; MDM2 (BioGRID) [PMID 28196907]; MOAP1 (IntAct/BioGRID) [PMID 28514442, 33961781]; MORC2 (BioGRID) [PMID 32112098]; MTCH2 (BioGRID) [PMID 32877691]; MTDH (IntAct/BioGRID) [PMID 26186194, 28514442, 33961781]; MYC (IntAct) [PMID 23217706]; MYOD1 (IntAct) [PMID 12887892]; NAA40 (BioGRID) [PMID 33916271]; NUDT12 (IntAct/BioGRID) [PMID 26186194, 28514442, 33961781]; NUDT21 (BioGRID) [PMID 17172643]; OCIAD1 (BioGRID) [PMID 32877691]; ODF2 (IntAct/BioGRID) [PMID 26638075]; ORC2 (IntAct/BioGRID) [PMID 26186194, 28514442, 33961781]; OTULINL (BioGRID) [PMID 31056421]; OXTR (IntAct/BioGRID) [PMID 28298427]; PANX1 (BioGRID) [PMID 34079125]; PAPOLA (BioGRID) [PMID 17172643]; PARP1 (BioGRID) [PMID 34555594]; PCK1 (BioGRID) [PMID 21726808].
SIRT2 interacts with PHB2 (IntAct/BioGRID) [PMID 17353931]; PHGDH (BioGRID) [PMID 32783943]; PLA2G4A (BioGRID) [PMID 26303530]; PPP1CB (IntAct/BioGRID) [PMID 26496610]; PRKN (BioGRID) [PMID 35256949]; PRPH (BioGRID) [PMID 34079125]; RAB3GAP1 (IntAct/BioGRID) [PMID 26186194, 28514442, 33961781]; RAB3GAP2 (IntAct/BioGRID) [PMID 26186194, 28514442, 33961781]; RAD51 (IntAct/BioGRID) [PMID 25640309]; RAN (BioGRID) [PMID 35066290]; RBP1 (BioGRID) [PMID 18193082]; REEP5 (BioGRID) [PMID 34079125]; RELA (IntAct) [PMID 21081649]; RICTOR (BioGRID) [PMID 35973513]; RIGI (BioGRID) [PMID 32513696]; RIOK1 (BioGRID) [PMID 21081503]; RMDN3 (BioGRID) [PMID 32877691]; RP9 (BioGRID) [PMID 33961781]; RPGRIP1L (IntAct/BioGRID) [PMID 26638075]; RPL7 (BioGRID) [PMID 35066290]; RTN4 (IntAct/BioGRID) [PMID 17353931]; RUNX3 (BioGRID) [PMID 21511279]; SARS1 (IntAct/BioGRID) [PMID 17353931, 26186194, 28514442, 33961781]; SCFD2 (IntAct/BioGRID) [PMID 26186194, 28514442, 33961781]; SCLT1 (IntAct/BioGRID) [PMID 26638075].
SIRT2 interacts with SEPTIN10 (BioGRID) [PMID 34079125]; SHANK3 (IntAct/BioGRID) [PMID 21653829]; SIRT1 (BioGRID) [PMID 18193082]; SKP2 (BioGRID) [PMID 26942878]; SLC22A23 (IntAct/BioGRID) [PMID 28514442, 33961781]; SLC25A5 (BioGRID) [PMID 35066290]; SNAI1 (IntAct/BioGRID) [PMID 26186194, 28514442, 33961781]; SNRPD1 (BioGRID) [PMID 35066290]; SP140 (HPRD) [PMID 12887892]; SPOP (IntAct/BioGRID) [PMID 17353931, 28073696]; SQSTM1 (BioGRID) [PMID 34079125]; SRSF7 (BioGRID) [PMID 35066290]; STIM1 (BioGRID) [PMID 34079125]; SYVN1 (BioGRID) [PMID 31932479, 35488871]; TBK1 (BioGRID) [PMID 29395067]; TINF2 (IntAct/BioGRID) [PMID 26496610]; TOP3B (BioGRID) [PMID 35748872]; TPM2 (BioGRID) [PMID 35066290]; TRAPPC12 (BioGRID) [PMID 26186194]; TUBA4A (BioGRID/HPRD) [PMID 12620231]; TUFM (BioGRID) [PMID 35066290]; UNK (BioGRID) [PMID 29395067]; UTP4 (BioGRID) [PMID 34079125]; VAMP7 (IntAct/BioGRID) [PMID 26186194, 28514442, 33961781]; VDAC2 (BioGRID) [PMID 35066290].
SIRT2 interacts with XPO1 (BioGRID) [PMID 22833565, 26673895]; ZNF252P-AS1 (BioGRID) [PMID 33961781]; ZRANB1 (BioGRID) [PMID 35944360].